# PMC3905281 F5

Organism: Homo sapiens
Source: Enrichr library PFOCR Pathways 2023
Set type: genes read from a pathway figure of a published paper
Resource: https://pfocr.wikipathways.org/

Genes (31):
CACNG1 CCNB3 CD44 CLDN1 CPZ DKK2 ELAVL2 EPHA4 FGF4 FZD10 GREM2 ISLR2 JAG2 KCND1 KREMEN2 LRRN1 PITX2 PITX3 PRG4 RSPO2 RSPO3 RXRG SALL1 SFRP2 SNAI3
TCF15 TNIK WNT16 WNT2 WNT2B WNT4

Study: PMC3905281
